Embryonic ectoderm(Ecto) cell, Embryonic ectoderm
Mus musculus, CellMarker 2.0

Papers: Molecular recording of mammalian embryogenesis. Nature 2019 (PMID 31086336)
Tissue: Embryonic ectoderm
Condition: normal

Marker genes (5):
- Hes3 (hes family bHLH transcription factor 3): experiment (PMID 31086336)
- Otx2 (orthodenticle homeobox 2): experiment (PMID 31086336)
- Pax6 (paired box 6): experiment (PMID 31086336)
- Ptn (pleiotrophin): experiment (PMID 31086336)
- Sox2 (SRY (sex determining region Y)-box 2): experiment (PMID 31086336)
